cytosol
Gallus gallus, Gene Ontology annotations

The part of the cytoplasm that does not contain organelles but which does contain other particulate matter, such as protein complexes.

Identifier: GO:0005829
Parent terms: is a cellular anatomical structure; part of cytoplasm
Child terms with annotated genes: phosphopyruvate hydratase complex (4); chaperonin-containing T-complex (8); hemoglobin complex (7); 6-phosphofructokinase complex (3); ribonucleoside-diphosphate reductase complex (2); guanylate cyclase complex, soluble (4); IkappaB kinase complex (5); cytosolic ribosome (81); cytosolic proteasome complex (1); TSC1-TSC2 complex (3); apoptosome (3); 6-phosphofructo-2-kinase/fructose-2,6-biphosphatase complex (4); canonical inflammasome complex (4); ER membrane insertion complex (7); Las1 complex (1); ripoptosome (4); presynaptic cytosol (15); postsynaptic cytosol (11); mCRD-mediated mRNA stability complex (3); sulfurtransferase complex (6); GLI-SUFU complex (2)
Aspect: cellular component
Evidence codes: IBA biological aspect of ancestor; IDA direct assay; IEA electronic annotation; ISS sequence or structural similarity; TAS traceable author statement

Genes annotated directly (48):
- ADSL (adenylosuccinate lyase): is active in, IBA | located in, TAS; IEA
- AK1 (adenylate kinase 1): is active in, IBA | located in, IDA PMID:2229026
- AKR1A1 (aldo-keto reductase family 1 member A1): is active in, IBA | located in, IEA | part of, ISS
- ALDOB (aldolase, fructose-bisphosphate B): is active in, IBA; IEA | located in, TAS; IEA
- ARF6 (ADP ribosylation factor 6): is active in, ISS | located in, IEA
- ATIC (5-aminoimidazole-4-carboxamide ribonucleotide formyltransferase/IMP cyclohydrolase): is active in, IBA | located in, TAS; IEA
- BCO1 (beta-carotene oxygenase 1): located in, IDA PMID:10799297; IEA
- BID (BH3 interacting domain death agonist): located in, IEA | is active in, IBA
- CARNMT1 (carnosine N-methyltransferase 1): is active in, IBA | located in, ISS; IEA
- CASP7 (caspase 7): located in, IEA | is active in, ISS
- CDH2 (cadherin 2): located in, IDA (part of neuroplacodal cell; part of external ectoderm) PMID:24882712
- CKB (creatine kinase B): located in, TAS PMID:20026305; IEA
- CRABP1 (cellular retinoic acid binding protein 1): is active in, IBA | located in, IDA (part of integument; part of mesodermal cell; part of liver; part of brain; part of kidney) PMID:1964619
- CRY1 (cryptochrome circadian regulator 1): located in, IDA (part of retinal cone cell) PMID:21647441; IEA
- CTNNA2 (catenin alpha 2): located in, IDA (part of migratory neural crest cell) PMID:24882712
- CTNNB1 (catenin beta 1): located in, IDA PMID:11290326; IEA
- FABP1 (fatty acid binding protein 1): is active in, IEA; IBA | located in, IEA
- FGF2 (fibroblast growth factor 2): located in, IDA PMID:1647988; IDA (part of muscle cell) PMID:2022692; IDA (part of primitive streak; part of epiblast (generic)) PMID:7748784; IDA (part of mesonephros; part of limb bud) PMID:8200474; 1 more
- FTCD (formimidoyltransferase cyclodeaminase): located in, IDA PMID:9677386; IEA
- GAP43 (growth associated protein 43): located in, IDA PMID:9813098
- GAPDH (glyceraldehyde-3-phosphate dehydrogenase): is active in, IBA | located in, TAS; ISS; IEA
- GART (phosphoribosylglycinamide formyltransferase, phosphoribosylglycinamide synthetase, phosphoribosylaminoimidazole synthetase): is active in, IBA; IEA | located in, TAS
- GID8 (GID complex subunit 8): is active in, IBA | located in, ISS; IEA
- GOT1 (glutamic-oxaloacetic transaminase 1): is active in, IBA | located in, TAS; IEA
- HIKESHI (Hikeshi, heat shock protein nuclear import factor): is active in, IBA | located in, ISS; IEA
- HSP90AA1 (heat shock protein 90 alpha family class A member 1): located in, IDA (part of oviduct) PMID:8423808; IDA (part of oviduct) PMID:11599567; IDA (part of oviduct) PMID:2779568 | is active in, IBA
- HSPA2 (heat shock protein family A (Hsp70) member 2): is active in, IBA | located in, IDA (part of oviduct) PMID:2779568; IEA
- LDHB (lactate dehydrogenase B): is active in, IEA | located in, TAS; IEA
- LOC107051134 (creatine kinase M-type-like): located in, TAS PMID:20026305; IEA
- MOV10 (Mov10 RISC complex RNA helicase): is active in, IBA | located in, ISS
- MYH9 (myosin, heavy chain 9, non-muscle): located in, IEA; ISS PMID:1912569
- NT5C2 (5'-nucleotidase, cytosolic II): is active in, IBA | located in, IEA | part of, ISS
- PARP1 (poly(ADP-ribose) polymerase 1): is active in, IEA; ISS | located in, IEA
- PCK1 (phosphoenolpyruvate carboxykinase 1): is active in, IBA | located in, TAS; IEA; ISS
- PDE1B (phosphodiesterase 1B): located in, IEA | part of, IEA
- PDE3A (phosphodiesterase 3A): is active in, IBA | located in, IEA | part of, IEA
- PEX5 (peroxisomal biogenesis factor 5): located in, IEA | is active in, ISS; IBA
- PGAM1 (phosphoglycerate mutase 1): is active in, IBA; IEA | located in, TAS
- PGR (progesterone receptor): located in, IDA (part of oviduct) PMID:11599567; IDA (part of oviduct) PMID:2779568; IDA (part of oviduct; part of liver; part of brain; part of skeletal muscle tissue) PMID:4052391; IDA (part of oviduct) PMID:7476967
- PIK3AP1 (phosphoinositide-3-kinase adaptor protein 1): is active in, IBA | located in, ISS
- PKLR (pyruvate kinase, liver and RBC): is active in, IEA | located in, TAS; IEA
- PTGES3 (prostaglandin E synthase 3): is active in, IBA; IEA | located in, IDA (part of oviduct; part of liver; part of spleen; part of brain) PMID:8114727
- S100A6 (S100 calcium binding protein A6): located in, IDA (part of gizzard smooth muscle; part of muscle cell; part of skeletal muscle tissue; part of cardiac muscle tissue) PMID:8769109; IEA
- TLN1 (talin 1): located in, TAS PMID:9786953
- TPI1 (triosephosphate isomerase 1): is active in, IEA | located in, TAS
- WDR73 (WD repeat domain 73): colocalizes with, IBA
- WNT3A (Wnt family member 3A): located in, IDA PMID:17488271
- XDH (xanthine dehydrogenase): is active in, IEA | located in, TAS

Genes annotated directly: located in, IEA; ISS (18):
- DDX1 (DEAD-box helicase 1)
- FARP1 (FERM, ARH/RhoGEF and pleckstrin domain protein 1)
- WDR91 (WD repeat domain 91)
- PI4K2B (phosphatidylinositol 4-kinase type 2 beta)
- PHACTR1 (phosphatase and actin regulator 1)
- N4BP1 (NEDD4 binding protein 1)
- CLOCK (clock circadian regulator)
- TGM2 (transglutaminase 2)
- NHLRC2 (NHL repeat containing 2)
- STK11 (serine/threonine kinase 11)
- SMYD2 (SET and MYND domain containing 2)
- RARS (arginyl-tRNA synthetase)
- PACSIN2 (protein kinase C and casein kinase substrate in neurons 2)
- CAPN3 (calpain 3)
- MTMR2 (myotubularin related protein 2)
- PRMT7 (protein arginine methyltransferase 7)
- RBPMS2 (RNA binding protein, mRNA processing factor 2)
- NCDN (neurochondrin)

Genes annotated directly: is active in, IBA (258):
A0A8V0X4F3, THRSP, TIGAR, CEP295, USP30, HARS2, UBE2F, PGM5, PFKFB3, EIF6, PANK4, OSBPL11, AFAP1L1, ATXN10, USP38, PSMD9, RND2, NUDT15, RNF10, GPD1L, RBKS, LCMT1, TYMS, MVB12A, SPATA5L1,
MAT2L, LOC425431, SHPK, LOC107051846, MAT1A, RIOK2, EFCC1, DPYSL4, GRHPR, PABPC1, ERI3, RIC8A, TSC22D1, MCTS1, OSBP2, BICD2, EFTUD2, SRP54, LOC418170, BTBD3, USP20, MEIG1, HELZ, PSMB5, SETD6,
SSB, LOC107049459, EEF1D, PRKX, PFKFB2, USP35, MAT2L2, PHPT1, CDK5RAP1, EIF2AK4, PRKACB, RIN3, A0A8V1ALD4, AKR1E2, EEF2, LOC769866, VPS9D1, PNP, PUM1, USP22, LARP4B, AHSA2, PNMT, LOC121109235, ILKAP,
PRTFDC1, LBFABP, ITPA, WDR4, ALMS1, RDH8, RAD23A, FAM83D, MAP3K3, GALK2, TESPA1, DPYSL2, USP12-like, FABP4, BCL10, PDCD5, USP40, A0A8V0X9S6, SOD1, USP5, AP2M1, METAP1, PFKFB1, MTR, ZAP1,
PLIN5, RBMS2, ADH1C, RND3, USP42, DUSP3, LOC420294, KDM8, PPEF2, UAP1L1, USP7, RAPH1, PPP2R2D, USP10, FBP1, A0A8V0ZRL8, LOC107049717, AS3MT, HK3, PTPN5, IGBP1, PSMD13, GGACT, AKR1B10, SPRY1,
MAP3K1, PLIN4, SELENOW, LOC430910, EFL1, ZFP36L2, TYK2, CSNK2A1, OASL, RBMS3, LOC770392, LOC420807, RHOC, DPYSL3, GOLPH3L, PYGB, RHOA, AKR1B1, AFAP1, TXN, PSMB4, OSBPL9, PEX5L, GARTL, USP9,
CA3, USP48, FABP9, GHR, NSFL1C, STON1, LOC101748650, MID1IP1, LPIN2, NGLY1, PABPC1L, FABP2, IPO8, HSPA13, A0A8V1A4S8, FABP3, HSPBAP1, PSMG2, A0A8V0ZBR3, ULK3, FABP5, RDH8L2, XYLB, TRAPPC3L, RUMY1,
PHPT1L, PIN1, A0A8V0Y4H3, OSBPL10, OSBPL8, DVL2, TIPRL, RBM24, A0A8V0X6B3, LRBA, USP1, GALK1, LOC101747660, CALB1, SH3GL2, METTL21A, LOC101749299, ANKS1A, A0A8V1A3P1, USP13, TRAPPC3, PPP2CB, BPGM, TXNRD2, USP37,
NOS1, OSBPL5, ALDOA, ULK2, CSNK2A2, SORD, DPYS, TPT1, CA3A, AHCYL2, USP28, USP47, CDK15, NBEAL2, ADH6, FABP, RIN2, AKR7A2, HSBP1, PLIN3, GSS, FMNL2, UBL7, TOMM34, BTBD6,
GOLPH3, VCPKMT, PPEF1, A0A8V0YNQ4, PRDX1, DENND1A, PTGES3L, NBEAL1, MTHFD1L, ARHGEF9, HARS1, STRIP2, PYGL, BAG1, RABIF, LOC420808, BHMT2, RIDA, DNAJB13, GALE, LOC121108098, RDH8L1, LARP1B, EEF1B2, IRS4,
TACC3, SH3GL3, BTBD2, GPI, MADD, CARS, CSTA, RHOD

Genes annotated directly: located in, IEA (1404):
GNA13, SH3D19, SNRPD2, IARS, NFAT5, HOMER2, PCBP2, USP14, EVI5, HABP4, STX17, PLCE1, RUFY1, NUDCD1, OPTN, NOD1, UBA6, REST, SRP9, MAP7, GOLGA3, DIABLO, NCAPD2, ABHD4, PHETA2,
YAP1, PRKCA, LACTB2, DOCK3, CPLX3, AGO2, SHOC2, TRMT10B, DOCK5, IMPDH2, MXD4, RASSF10, WDR77, GLO1, EIF4ENIF1, VPS4A, PRKCI, CAND2, ECT2, LOC423693, GLI3, C1orf198, COG4, TNRC6C, AP1AR,
RP1-27O5.3, CCT4, PAPD5, GCAT, PARG, A0A8V0X889, SERTAD2, AKTIP, TBC1D10A, ALDH1A3, CDC34, LOC107051263, MAP3K12, LRRK1, AMBRA1, SYS1, HSPA5, DENND2A, SRP68, CEP89, PCTP, A0A8V0XVI6, STAT3, PDZD2, NISCH,
TNRC18, ZMIZ1, SPACA9, LGALS8, PIK3CB, STARD10, ARHGAP6, WWC2, TXLNG, PPFIBP2, FLNB, SAMD4A, CNN3, KIF15, DHX36, CALR3, CRYZ, KANSL2, EXOSC8, ALKBH8, A0A8V0XCG4, GATSL2, NTN1, PSME4, SNX33,
RHOBTB3, EI24, NT5DC3, NCK1, N4BP2, RELT, RPS20, FTH1, USO1, RAB24, ODC, UNC13D, RDM1, LLGL2, DGKD, A0A8V0XFM8, TP53INP1, BCL2L1, ZUFSP, DISC1, WDFY1, DBNL, KLHL7, PFKP, PPIL4,
COMMD8, PPFIBP1, HEATR5B, RPL19, STK24, NXT2, DDX25, KMT2E, SMURF1, LEPROT, CCT2, PPP2R3C, TRIP4, RALBP1, ZNF385A, PRKAG3, DFFB, VWA3B, FOXO1, HTRA2, GEMIN4, EIF4G1, STK40, CIDEC, RPL27,
A0A8V0ZCX9, TBC1D16, NFATC3, GPX2, RGS1, OGT, CAPN1, UPF3B, RRAGC, AP4M1, MLKL, FERMT2, PIP4K2A, C4H4ORF46, AR, YKT6, RNF169, FAM129B, SHMT1, NEURL1B, CRYAB, MTA1, KPNA2, PFDN5, ARL1,
FXR1, AKT3, CCT8, LOC430766, RPS6, ITGB1BP1, SPG20, LSMEM1, NCAPH, COPS3, FOS, HLCS, RAB7L1, ZRANB1, WBP2, RPS29, STRADA, PINK1, CIAPIN1, HPS5, BLOC1S2, SPAST, TXK, KIF11, TTLL12,
LAMP1, EIF3B, A0A8V1AFT8, RASSF2, PTPN2, PHETA1, UNC45A, COX19, STAB2, GRB7, ANKIB1, DNAJC5, LOC428499, NTRK2, A0A8V0Z3T2, SRP72, LOC107049501, EIF2B4, SNX5, CHAC1, RAP2B, FNBP1L, DFNA5, DIS3, ARHGAP22,
ATP6V1A, GAD2, HCFC2, UBR5, DCP1B, CEP290, CDK7, HSP90B1, RAP1B, LOC121107545, SGSM1, CHPF, ARHGAP29, PREX1, BLOC1S1, ECD, CCT6A, MKKS, LDLRAP1, CBLB, RGS5, IQSEC1, IPO5, PLCD4, NFU1,
DPF2, CTNNAL1, ARB2A, RPL4, VTI1B, PHLDB2, DNAAF5, FAHD1, COX16, STUB1, HERC3, EPRS, CIP2A, FAM110B, WHAMM, UHRF1BP1L, YWHAG, P4HB, NOCT, BAALC, KIF5B, PTPA, CTPS2, PRKCDBP, IP6K1,
NDRG1, CAPRIN2, A0A8V0ZRA9, STAU2, PLCD1, BAK1, PCASP1, RILPL2, LGALS3, MAP3K8, NCOA3, MESDC2, OSTF1, RGS22, SEC24C, MYO1F, PAIP1, LZTFL1, RAB23, CDC42, SUFU, TAB3, RAPGEF4, COMMD1, IGF2R,
STK16, RPS21, RABGAP1, ELP2, STK36, C1orf228, CA13, ITK, NAA25, SH3GLB2, FKBP6, MCTP2, SGSM3, RC3H1, MYO19, PAK2, SNRPGP15, PSMA5, KCTD7, ARL14EP, TTC37, USP45, DHX58, CALM1, RTCB,
GPATCH3, PSMD10, PDCD6, TNRC6A, LSM14A, INPP5K, RNF126, IDH2, SCEL, BACH2, RPLP0, PARK2, ZNF395, TNFAIP8L3, RAP1GAP2, NLRP1L, TRAF6, HIVEP1, ICA1, EXOSC2, DPP8, HOMER1, POLR3B, RBM18, TRIM45,
CHMP5, PDC, NSF, DOCK4, WDTC1, ITCH, MAP3K2, UBASH3A, CDKN1B, NCF1C, STAP1, TSC2, STRADB, ADAP1, METTL13, PDCD2L, GLTP, INO80, WARS, MINA, SH2D3C, SEC16A, RPL36, RNF25, PKHD1,
NPLOC4, FOXO4, MACIR, CFAP410, TRAF5, TBC1D2B, ASPSCR1, ARID3A, TANGO2, TBC1D4, GRB2, TM7SF3, PSMA7, HTT, LOC121107750, HCK, C9orf72, YWHAE, MYO9B, NCAM1, SLC12A3, ERAL1, CACYBP, RASSF3, DDX21,
HNF4G, EXOSC6, MIF, NAA10, ZNRF1, JUP, CNOT4, TRIM36, SMOX, TOX3, ALS2, ASAP2, ARHGAP18, GPER1, PGPEP1, LOC121106513, STOML2, EHD3, SNRPD3, ZFYVE28A, STX16, WDR34, RDH14, EPS8L2, GPX4,
PSMD3, URM1, STK26, HERC2, FAF1, LCK, LATS2, TPCN2, HN1, COPS5, FBXO7, CEP85, CEP55, EXOSC10, DOCK8, VCPIP1, FH, A0A8V0Z6Z5, AKAP11, USH1C, LAPTM5, BRAP, A0A8V1AAU9, NF2, TRAPPC2,
RIPOR2, DLEC1, ILK, PAWR, HDAC7, TRIM29, NEK1, PPP1CC, PIM1, NEU2, TRAPPC10, SLC44A1, PROSC, FEM1B, A0A8V1AFM6, AIFM2, ARHGEF18, A0A8V1AEV7, A0A8V0YXK2, NME8, HIF1A, RAB41, EGLN3, HELB, MICALL1,
STMN1, EIF2S3, ACBD6, LRRK2, RWDD1, YBX1, FBXW11, RALGAPA2, SIRT2, LOC101750560, RANBP1, ZC3H7A, PALD1, RB1CC1, NR4A1, HPCA, RUSC1, BCL2L15, YWHAB, CALR, DGKA, SERGEF, IRF6, ARL4C, SNX17,
JOSD1, PMVK, TASP1, CRYM, FAM131B, HYAL2, FGR, YTHDF2, CAPN2, FAM110A, SH3KBP1, HMMR, SASH1, PREPL, MASP1, RAD51, BIN1, DTX1, SPRED1, NAA20, CAND1, SENP2, PLCG1, EHBP1, ABRAXAS2,
ZFAT, DNAJB6, MAPK8IP1, HRAS, TMEM50B, DDIT4, PAAF1, CIPC, VTA1, TASL, A0A8V0YKJ6, MYLK, RPS16, PYROXD1, PIM3, NEMF, STAU1, RPL3, VPS29L, SPMIP6, IKBKE, RPL9, KDR, GNAI1, MAP3K5,
PRKRIP1, IGHMBP2, S100B, XRN1, GUCY1A2, PLEKHA7, NECAB1, ITPKC, GCHFR, SCLY, EXOSC5, ANKRD11, DNMBP, SYK, HSPB1, PARP9, SMURF2, PPM1A, GLTSCR2, VAMP3, SYNPO, RPS24, SORT1, TNK2, EIF2B1,
RPS27L, TP53INP2, PRR7, VPS4B, SDCBP2, SS18L1, COX4I1, HECW1, DDX55, CBR3, ARF1, NUTF2, GSN, FLT4, PAK1, EIF2B2, SYNGR1, RPL10A, CLTCL1, SBDS, PPFIA1, GRK2, VPS29, SFRP1, TMEM87B,
RGS6, RASAL1, XPOT, NUP85, LRP1, DTX2, TRAPPC2L, ADO, RECQL5, PGM2L1, SRGAP2, M6PR, TXNDC11, ABL1, ORAI2, DEPDC5, SPC25, USH1G, GIPC1, TBL2, GCLC, FOCAD, PIK3R5, GPS1, CLEC16A,
A0A8V0YHR3, BAP1, PAPOLG, STAC, CCND3, MAP4K5, STOX1, DENND5A, ZSWIM8, IRF7, NT5C3B, SNX27, GPCPD1, CHAC2, TRAF4, FGFR1, GMIP, SEMA5B, CDK6, TBC1D13, SIAH2, DIS3L, LOC425662, RPL7, NCKAP1L,
CTSH, EEF1A1, NARS, SNF8, EGLN1, ARL6IP1, WWC3, GMEB2, KLHDC8B, MLC1, EZR, MBNL3, PDCD11, RPL8, SNUPN, GLUL, CAPN10, TTBK2, TOM1L1, UNK, SLC34A2, NRP1, KIF3A, OBSCN, VTI1A,
CTNND1, VPS41, LEPROTL1, BRE, FGF13, MYO6, MTMR4, C1QBP, HIF1AN, RIPOR1, AMBP, RELA, TP53BP2, DOPEY2, RUNX3, RAB3GAP2, EXOSC3, WDR26, HPS6, BPIFB4, NCF2, SMAD5, TFEB, ANKRD9, CCDC6,
DND1, SRA1, INTS11, TAOK1, EIF2AK2, KLHL14, TNS4, ARFIP1, EFR3B, GNE, DGKQ, WDR11, A0A8V0YDX6, CHMP7, VPS36, ZC3H4, A0A8V1AH72, RARA, METTL3, KATNAL1, MAPK3, CDCA7L, CORO7, EXOC1, ARHGAP33,
CLU, LOC107050760, PIK3C2B, EPB41, RAC1, DNAAF2, SCOC, EPS15, AKAP10, KCNS3, RRM1, FMN1, MCF2, NAA15, MEX3A, PARP4, INTS5, PLEKHG1, COL21A1, DOP1B, LURAP1, HIPK3, SH2D4A, MPP4, AAGAB,
ATP6V1G3, USP2, AKAP13, RFFL, TMC3, MYO7A, KLHL20, SEC23A, DDX20, HSFX4, RPL27A, LOC107049991, AP1G1, ARL4A, TEX264, ALOX5, C1orf116, PTGES2, EIF2B3, HSFX5, CARMIL1, HSFX2, HSPD1, CRY2, RCSD1,
KRT18, LSM4, BPTF, MICAL3, NUDT1, CCDC88A, TMCC1, GNAI2, ATP6V1H, HGS, FASN, UROC1, CHST4, TRAF2, CSDE1, ANXA11, TRIM8, DLC1, TNIP2, SPR, SNX1, TOP2B, ARHGAP10, MATK, WASHC5,
VPS51, WASHC1, STK38, SPATA18, A0A8V1A9M9, CSK, CIT, TOLLIP, TROVE2, DMTN, LMLN, DUSP23, COPS8, CDK5RAP3, PGPEP1L, OTUD4, GSTO2, RBM14, SMG6, CDCA7, ERBB2, EYA2, GNA12, AK7, HNRNPD,
LARS, CA7, ABTB1, SUMF2, SPTBN2, XRCC4, OGFOD1, SNX8, ETF1, PDE6D, INTS9, KIF14, RPTOR, WDFY3, HNRNPU, DDHD2, DCX, UBE2Z, DRG2, RAB6A, CHMP1B, EEA1, PITPNM1, TBC1D14, CLTC,
GBA2, PCBP4, DRG1, PARK7, FMR1, MTMR9, PHLPP2, NFKB1, SEC24B, CORO1B, NME7, PER3, THOC7, ATG13, HDAC3, GCC2, WT1, NAA16, CCN3, XPNPEP3, ANKRD28, CARD8, CUL1, CAMSAP1, POLR2A,
TPRKB, PTPN23, MGEA5, MOCS3, SNRPF, PICK1, IRAK4, EPM2A, A0A8V0YWF9, RLBP1, ATG10, WDR45B, DFFA, CASP8, OSBPL3, PDZRN3, ENAH, UBE2O, KAT2B, PIGN, WASHC2C, SLAIN2, SDE2, CDKN3, A0A8V0XYT6,
HUS1, PEF1, LNX1, POU1F1, HARBI1, RASGRP1, GPN1, SERBP1, KYAT1, NRBP1, FNDC3A, ATP6V1G1, DCUN1D3, DCTN3, ZCCHC11, EPHX2, CCNF, HDAC1, PISD, VPS26A, VRK1, NR3C1, XPO6, DGKI, AGBL2,
DLGAP5, DNAJA3, ZCCHC6, NPEPPS, NFKB2, A0A8V0YYM3, NKTR, PRKCZ, SOX30, BAIAP2L1, KIF18B, STAT1, RGL4, IBTK, DTX3L, ENGASE, RPS7, GBF1, STAT2, DAO, RPS6KA3, GSPT2, GLE1, RPS26, ARID4B,
CCDC39, THRA, IVNS1ABP, DGKZ, AKAIN1, CNOT10, BBS5, DNAJC2, CPLX1, HCLS1, LIN28A, POGZ, DNM1L, PLIN1, TBC1D23, RPL6, PRKCH, NANOS1, TTBK1, MORC1, MCL1, FAM120C, RAN, METTL18, DGKG,
SPATA5, SPIRE1, GNB5, RAB14, GFER, PDE9A, ZCCHC7, TPK1, CFLAR, TLDC1, PIK3C2A, PBXIP1, CDO1, AXIN2, RBX1, YBX3, NAA50, NEDD4, ANKFY1, GIPC2, TXNDC9, WWC1, STAT6, MGLL, VPS13C,
PRKAG2, TLN2, FAM129A, EEF1E1, CLN5, ANXA1, WDR81, CASP6, RAB40B, CCDC91, DNAJC21, MVB12B, CUEDC2, CYTH1, SNAP29, MAP3K14, RABEP1, ATXN7, NKIRAS1, NT5C3A, TBC1D7, CMBL, ATXN1, SHB, RAPGEF2,
TRIM37, PDCD10, ILF2, MAPKAPK5, G2E3, OTOG, SKP2, KAT7, TUB, SCYL3, APOB, RNF32, DENND4C, PPP4R3A, PAPSS1, FN3KRP, PA2G4, AHR1A, LIMA1, ALG3, TANK, CDC37L1, MTHFS, SEC24A, GEMIN8,
A0A8V0Y811, RPS6KA1, LPP, UCHL1, RNH1, KNTC1, SHARPIN, POLB, KLHL9, CHD9, RASSF9, C17orf75, ATG4B, BFSP1, SRSF10, DZIP1, LPXN, FADD, HSFX6, FOXP4, LOC107049500, PCMT1, ACSS2, ARFIP2, NAF1,
RPL14, SHC1, VPS54, CPSF7, MOCS1, FBXO2, NUFIP2, CDK5RAP2, UBAP1, PACSIN1, SMG7, BCL2, FMN2, PRKCE, CNOT9, A0A8V0XVE2, NFATC2, PRKAG1, RFWD3, SEC24D, CEP57, MAP2K4, MYH11, PSMA1, LZTS2,
A0A8V1AFY1, CLIC2, MIDN, ANKRD1, PLSCR1, FN3K, PTK2B, NAA40, COG3, S100A11, GGA1, CPEB1, STEAP2, FARP2, RAB7A, C2CD5, RPGRIP1L, ZFYVE9, SEC31B, USP4, SDCBP, THSD1, FANCC, TRIO, MOB2,
PSTPIP1, S100A1, IL1B, TTC7B, PTPN12, CRLF3, PARD6A, LANCL2, AK9, PDE10A, NDRG4, PACSIN3, PRDM16, BCDIN3D, RAP2A, BUB1B, CHMP4B, AACS, ARFGEF1, CPNE3, LOC101748987, DNAJC9, GLI1, RAP1GAP1, PIK3R1,
ARHGEF7, CREB3L4, BSPRY, UFL1, SRPK1, A0A8V0YNK0, SPSB1, RRAGD, SPRY4, AP4B1, A0A8V0X8S6, ARFGEF2, TRIM25, LIF, SORL1, MYB, NAA30, RNF34, KMT2C, PROX1, FES, PSMC1, STX10, PSMA3, UBAC1,
IST1, GAK, ZFYVE16, GEMIN5, FNIP2, AAMP, TGS1, JMJD6, ID2, PIP4K2C, PIP5K1A, BNIP2, CHMP2B, TBC1D15, DHX30, PARVA, CABP4, UPF1, TBC1D2, MYPN, TIAM2, SKAP2, HEATR5A, STK4, NEUROD4,
VPS35, INPPL1A, A0A8V1A3E0, VPS53, HERC4, TEC, RPL23, MYO5C, NEDD9, FAM126B, NFE2L2, VASH2, KRT40, TMEM173, MYO10, AGBL1, AANAT, SRSF1, RNASEL, DCAF7, UBXN6, XPO4, LOC107050492, CCDC50, CTPS1,
SNCG, BCR, MIPOL1, PRUNE1, DCT, PXN, RPL29, ADRM1, SOCS6, MKLN1, SPTBN1, SRPK2, BIRC8, NADSYN1, PLEKHA1, MAD2L1, RPS6KB2, ABCB1, ZBTB33, NBR1, MINDY4, AFTPH, XPO5, ARHGAP45, EIF3G,
PDE11A, AOX1, BAIAP2, KIF2A, EIF3D, SHQ1, RPAP3, MTMR3, CSRP3, TNIK, GIMAP8, WWP1, OLFM4, CCDC124, TES, PIK3R2, CSNK1G2, TMF1, GGCT, RPL21, AGBL5, PXK, PAFAH1B2, ANKRD34B, EXOSC1,
HIP1R, TRIM65, MKNK2, FHOD1, UPF2, TERT, WWTR1, TBC1D5, ALPK1, EIF2S1, PLS3, KSR1, AXDND1, MAP2K1, PRMT3, CSNK1D, BECN1, TLE1, PPM1D, SAPCD2, CPNE1, MIGA2, SMC4, HDGFRP3, CHMP4C,
REPS1, ME1, CWF19L1, STXBP1, RNF7, DCPS, HTRA1, PIKFYVE, DGKE, GRAP2, SPRY2, PSMC5, CCNB1, WDR61, ISCU, RCHY1, CYFIP2, VWCE, EIF4E2, DDX60, BLMH, DNAJC7, HSF1, RNF14, VIM,
RPS12, APAF1, LRRC27, NCF4, A0A8V0Z084, SLC7A5, PDE4B, YWHAQ, RILPL1, TBCC, RNF114, KAZN, KIN, WWOX, TNPO3, SLC46A1, HSPB8, IL22RA2, CIAO2B, COPB1, MVD, MIOS, FTO, A0A8V1AEI1, METTL10,
SELENBP1, DICER1, NABP1, DDX6, PYCR3, PRICKLE1, PFKM, RPL5, ARHGEF26, ABHD10, AGO1, ASMTL, A0A8V1ANK8, BCAT1, FER, PDCD2, RAPGEF6, ROCK2, NLRC3, DENND4A, GNAI3, TNIP1, MYH10, PPP1CA, TPPP2,
SYAP1, RGS7, THUMPD3, EIF4G2, MAPT, GLYCTK, RGS13, CPLX2, SPG11, RBSN, TDRD3, JMJD7, PIP5K1B, IKZF3, COTL1, CCNA2, C23H1ORF109, FAM114A1, MAF1, EIF2B5, APC2, MCM3AP, XPO1, VASH1, RNF146,
FERMT1, KIF4B, ALDH7A1, ARPC1B

Genes annotated directly: is active in, IBA | located in, IEA (271):
ACOT11 METTL4 PPP6R2 SH3RF1 AHCY A0A8V0YJ50 KSR2 HSPA4L MIF4GD CFTR NMT1 SH3BP1 STK39 PPID PLA2G4F NFKBIA DNAJB4 ALDH9A1 GNMT GDI1 TELO2 ABCE1 RRM2 RASEF PLIN2
IKBKAP LYPLA1 USP25 PPP2R5E DNAJA4 RIOK1 RAP1GDS1 HSPH1 SH3GL1 FKBP8 ECSCR RAF1 ACOT12 PANK2 IFTAP CPTP LHPP NBEA PEX7 MBIP EIF3A C6orf106 HID1 USP19 PLA2G4A
DUSP10 PGLS JAK1 PRRC2C NFS1 GAPVD1 PMM1 WDYHV1 ASS1 ULK1 NLRC5 LOC423229 ARHGAP5 PRKAR2B IGF2BP3 SPATS2 TRMT10A CHM UBQLN1 PLA2G4B SH3BGRL3 PDAP1 PUM2 NT5C1B PPP2R5D
IPO7 UBQLN4 IDE CMIP PPIP5K2 MIEN1 UBE3A AHCYL1 GPX1 TDRP FAM83G PEX6 IPO9 DNAJA1 LOC771552 SPATA13 BAG3 PPP2R5A FBXL21 ARHGDIG PPIP5K1 OSBP PDXP RRM2B INPPL1B
AKAP7 LIPE LYPLAL1 GCN1 CTIF CYLD PABPC4 PRDX3 VCP NFKBIE UBXN2B GMPS GLRX3 EIF2D CLNS1A STRIP1 DENND2D BICD1 NUBP2 DNAJB2 RNF213 PANK3 IPO11 THOP1 ZNF622
PRKD1 AASDHPPT PASK SPSB4 CDK19 CAD HAUS1 UBE2G2 CTU2 RABL6 RACK1 PTEN PGGHG PTPRR SARS1 ASPA UBA5 USP8 RIOK3 DNAJB5 HSPA8 INPP5D RAP1GDS1L DNPEP DNAJB1
PRKAR2A FLCN PREP LTA4H UACA CYTIP DPYD UROD CDK14 ANAPC16 KLHL22 PPM1F MAP1A ARHGDIA IGF2BP2 PLA2G4EL6 AHSA1 NUBP1 PRMT5 SETD4 MAP1B RAD23B MLLT11 RBM38 MAP1S
SKAP1 RAB3IP TXNRD3 PRDX6 GIT1 KLHL3 AFAP1L2 ARHGDIB ATG3 GCK AK5 ARMC6 BAG4 FABP7 PTRH2 RBP1 BAG5 A0A8V0ZGA5 DENND1B RIC8B PLA2G4EL2 ACMSD URI1 RIC1 AP5M1
SH3BGRL ARHGEF10L INPP5B TACC2 CABLES1 IREB2 JAK3 CNDP1 LARP1 GSR SRXN1 APBB1IP LOC771560 YOD1 FBP2 NQO1 IGF2BP1 OSBPL2 PRKD3 RANGAP1 STON2 LSG1 SPAG1 GIGYF2 GATSL3
RPS3A BRAF NMT2 OSBPL7 NDOR1 PPP4R4 USP24 ZC3H15 HSPA4 IDH1 PRRC2B LOC428870 ACOT7 CGAS PNPT1 TPP2 LTV1 HK2 C16orf89 NQO2 PEX1 BTBD1 OSBPL6 ESD NOS2
QARS RPAP2 HSP90AB1 TBC1D8B SSFA2 ISPD RBMS1 LOC423226 FMNL1 PPP6R3 G3BP1 UBXN2A PTPN7 HDAC10 NEK4 PLEKHA5 PPM1B SAV1 NEK6 FKBP4 MOCS2

Genes annotated directly: is active in, IEA | located in, IEA (27):
A0A8V0ZIN8, AFMID, AGL, APRT, BLVRA, FLAD1, GCH1, GGPS1, HAAO, HMBS, HMGCS1, IQCG, KLHDC1, KYNU, MMACHC, MTOR, NMNAT2, NMRK2, PSAT1, RPIA, SEPSECS, SIRT1, SMS, TALDO1, UBR1,
YARS, YWHAZ

Genes annotated directly: is active in, IBA; IEA (21):
UPP2, SRM, PGD, CNDP2, PRKAR1A, BBOX1, WNK1, ADA, TKT, UPP1, NADK, UROS, UBE3D, FPGS, RBP2, DVL1, GPD1, MTRR, FDPS, NT5C1A, MPI

Genes annotated directly: located in, TAS; IEA (15):
- ENO3 (enolase 3 (beta, muscle))
- CHUK (component of inhibitor of nuclear factor kappa B kinase complex)
- FYN (FYN proto-oncogene, Src family tyrosine kinase)
- YES1 (YES proto-oncogene 1, Src family tyrosine kinase)
- CAPZA1 (capping actin protein of muscle Z-line alpha subunit 1)
- SRC (SRC proto-oncogene, non-receptor tyrosine kinase)
- LDHA (lactate dehydrogenase A)
- CBL (Cbl proto-oncogene)
- CAPZA2 (capping actin protein of muscle Z-line alpha subunit 2)
- ENO1 (enolase 1, (alpha))
- ENO2 (enolase 2)
- MYD88 (MYD88 innate immune signal transduction adaptor)
- ALAS1 (5'-aminolevulinate synthase 1)
- MDH1 (malate dehydrogenase 1)
- PIK3CD (phosphatidylinositol-4,5-bisphosphate 3-kinase catalytic subunit delta)

Genes annotated directly: is active in, IEA (57):
MDM2, DPH1, VAT1, TRAF1, NUDT9, GMPPB, PNPO, FCHSD1, GMDS, CTH, CCS, RIMKLB, LPIN1, DPP9, PUS10, PTER, RFK, GBE1, MCRIP2, EIF2AK1, ITSN1, MSTO1, LRRC23, MAPK11, MAPK14,
GYS2, BLOC1S6, CHKA, CTSD, NAMPTP1, DNLZ, SQSTM1, COMT, EEFSEC, PRPS2, HMOX1, BRAT1, EP300, TRNT1, SECISBP2, LRRC6, UBR4, DDX41, DPH5, C2CD4C, PRKAA2, SFN, XPNPEP1, ZNFX1, FBXW8,
QNG1, USP6NL, MGRN1, UPB1, KPNA1, PHGDH, CRK

Genes annotated directly: is active in, IBA | located in, IEA; ISS (9):
- ACO1 (aconitase 1, soluble)
- ALDH1A1 (aldehyde dehydrogenase 1 family member A1)
- ECHDC1 (ethylmalonyl-CoA decarboxylase 1)
- GET4 (golgi to ER traffic protein 4)
- GPHN (gephyrin)
- HSPA14 (heat shock protein family A (Hsp70) member 14)
- LTN1 (listerin E3 ubiquitin protein ligase 1)
- PDCD4 (programmed cell death 4)
- SIRT5 (sirtuin 5)

Genes annotated directly: is active in, IBA; IEA | located in, IEA (14):
ACLY ADK ASNS CDA DIXDC1 JAK2 LYPLA2 MTHFD1 MVK NAPRT PDXK PMM2 PPP2CA UAP1

Genes annotated directly: is active in, IBA | located in, TAS (6):
ASL, ASL1, ALDOC, PGK2, PAICS, Q91348

Genes annotated directly: located in, ISS; IEA (12):
- AGTPBP1 (ATP/GTP binding protein 1)
- ARHGAP26 (Rho GTPase activating protein 26)
- ASCC3 (activating signal cointegrator 1 complex subunit 3)
- FAM126A (family with sequence similarity 126 member A)
- FGF1 (fibroblast growth factor 1)
- FNIP1 (folliculin interacting protein 1)
- RPL13 (ribosomal protein L13)
- SEC23B (Sec23 homolog B, coat complex II component)
- SNRPE (small nuclear ribonucleoprotein polypeptide E)
- SNRPN (small nuclear ribonucleoprotein polypeptide N)
- STRAP (serine/threonine kinase receptor associated protein)
- TOM1 (target of myb1 membrane trafficking protein)

Genes annotated directly: located in, TAS (7):
EFNB1 OVAL SH2D6 CAPZB BTK PPAT MYL6

Genes annotated directly: located in, ISS (5):
DNAJC3, KCNAB1, MTPN, PDZD11, WIPI2

Further genes annotated to more specific terms (83):
ANKS1B, ARL6IP5, ASCC2, C20H20ORF24, CASP1, CASP10, CCT3, CCT5, CCT7, CTBP2, CYCS, DHX29, DHX33, ENO4, ERC1, FBXO45, GUCY1A3, GUCY1B3, GUCY1B4, HBA1, HBAD, HBB, HBBR, HBE, HBE1,
HBZ, IKBKG, LAS1L, LOC101747587, LOC107049046, LOC107055485, LYRM4, NCLN, NDUFAB1, NLRP3, PELO, PFKL, PLCB1, PM5, PNKD, PRKCB, RPL10L, RPL12, RPL15, RPL18A, RPL23A, RPL26, RPL30, RPL31, RPL35,
RPL35A, RPL36A, RPL37, RPL37A, RPL39L, RPL7A, RPLP1, RPLP2, RPS10, RPS11, RPS13, RPS14, RPS15, RPS15A, RPS17, RPS2, RPS23, RPS27, RPS27A, RPS28, RPS3, RPS4Y1, RPS8, RPSA2, SENP1,
SENP7, SGTB, SLC37A4, SUMO3, TMCO1, UBA52, UBE2I, WDR83OS
